CellMarker 2024
Organism: Mus musculus
Source: Enrichr
Each entry lists marker genes of a cell type.

Jaw Progenitor Cell Embryo Mouse: Col2a1, Pax9, Col9a1, Sox9, Foxp2
Late Neuroblast Brain Mouse: Jag2, Fzd10, Isl1, Neurog2, Neurod1
Lee Et al.Cell.E Lung Mouse: Tagln, Axin2, Cspg4, Actc1, Gli1, Lgr6
Lymphocyte Eye Mouse: Cds1, Cxcl13, Tap1, Tmsb10, Serpinb9
Lymphocyte Lung Mouse: Ptprc, Spi1, Cd19, Prox1, Cd3g, Thy1, Cd3e
Lymphocyte Undefined Mouse: Cd74, Flt3, Pdpn, Flt4, Prox1, Lyve1, Cd3e
M1 Macrophage Adipose Tissue Mouse: Il1b, Ccl5, Tnf, Il18, Nos2
M1 Macrophage Heart Mouse: Cxcl10, Cd80, Tnf, Nos2, Itgam
M1 Macrophage Pancreas Mouse: Cxcl9, Stat1, Il12b, Tnf, Nos2, Ptgs2
M1 Macrophage Undefined Mouse: Cxcl10, Cd86, Fcgr4, FCGR1A, Fcgr2b, Il6, Nos2, Il2
M2 Macrophage Lung Mouse: Il4, Arg1, Il13, Mrc1, Fn1, Thbs1
M2 Macrophage Skin Mouse: Ms4a4a, Cd72, Mrc1, Cxcl14, Trem2
Macrophage Adipose Tissue Mouse: FCGR1A, Arg1, Mrc1, Cd14, Trem2
Macrophage Adrenal Gland Mouse: Csf1r, Cd86, Cd163, Cd84, Cd300a
Macrophage Alveolus Mouse: Mmp12, FCGR1A, Mrc1, Cx3cr1, Cd68
Macrophage Aorta Mouse: Csf1r, C1qb, Lgals3, FCGR1A, Cd14, Itgam, Cd68, Trem2
Macrophage Artery Mouse: Csf1r, C1qb, Cd74, Lgals3, FCGR1A, Ccl4, Cxcl2, Mafb
Macrophage Ascending Aorta Mouse: C1qc, Cd86, Lgals3, Ccl2, Itgam, Pf4, Cd68
Macrophage Blood Vessel Mouse: Lgals3, Adgre1, Mrc1, Aif1, Lyve1, Cd68
Macrophage Breast Mouse: Csf1r, C1qa, Mrc1, Cd14, Itgam, Mafb, Cd68
Macrophage Colon Mouse: Csf1r, Cd63, Zeb2, Cx3cr1, Itgam, Cd68
Macrophage Heart Muscle Mouse: C1qc, Maf, C1qb, C1qa, FCGR1A
Macrophage Muscle Mouse: Cd74, FCGR1A, Cd9, Cd14, Itgam
Macrophage Pancreas Mouse: Ccr1, Arg1, Ccl3, Apoe, Pf4, Mertk
Macrophage Peritoneal Cavity Mouse: FCGR1A, Arg1, Alox15, Cd5l, Vsig4, Clec4f
Macrophage Sciatic Nerve Mouse: FCGR1A, Aif1, Cd14, Itgam, Cd68
Matrifibrocyte Heart Mouse: Comp, Meox1, Sfrp2, Col8a1, Ecrg4, Thbs4
Mature Oligodendrocyte Brain Mouse: Opalin, Mog, Olig1, Prg2, Tirap, Mbl2
Medulla Cell Skin Mouse: Foxq1, Fabp4, Rgcc, Kitl, Krt75, Tnni1
Megakaryocyte Erythroid Cell Undefined Mouse: Slamf1, Fcgr2b, Gypa, Flt3, Kit, Itga2b, Itgb3, Itgav
Megakaryocyte Kidney Mouse: Slamf1, Cxcr2, Cxcr4, Itga2b, Matk, Gp5, Pde6b
Megakaryocyte-erythroid Progenitor Bone Marrow Mouse: Paqr9, Prss50, Col5a1, Pklr, Smim1, Sptb, Add2, Snca
Meiotic Cell Ovary Mouse: Figla, Sycp3, Sycp2, Sycp1, Zp2, Zp1, Zp3
Melanocyte Skin Mouse: Ednrb, Kit, Mlana, Tyrp1, Pmel, Mitf, Plp1, Mcoln3
Memory B Cell Kidney Mouse: Cd86, Nt5e, Ptprc, Cd84, Spib, Cd80, Pax5
Memory B Cell Undefined Mouse: Nt5e, Ptprc, Hhex, Spib, Zbtb32, Cd38, Pdcd1lg2, Rbpj
Mesenchymal Cell Adrenal Gland Mouse: Col1a2, Pdgfrb, Yap1, Cxcl12, Pdgfra, Prrx1, Col6a3, Dcn
Mesenchymal Cell Breast Mouse: Zeb1, Snai2, Vim, Twist1, S100a4, Snai1, Ptgs2
Mesenchymal Cell Limb Mouse: Lum, Col3a1, Prrx2, Prrx1, Sox9, Twist1
Mesenchymal Cell Liver Mouse: Lhx2, Tshz2, Vim, Eng, Rbms3
